Organism: Homo sapiens
Source: miEAA, miRPathDB Reactome mature

microRNAs (42):
hsa-let-7e-5p, hsa-miR-1255a, hsa-miR-1255b-5p, hsa-miR-1270, hsa-miR-1276, hsa-miR-15a-5p, hsa-miR-15b-5p, hsa-miR-16-5p, hsa-miR-193b-3p, hsa-miR-195-5p, hsa-miR-2053, hsa-miR-221-3p, hsa-miR-26a-5p, hsa-miR-27a-3p, hsa-miR-302a-5p, hsa-miR-30a-3p, hsa-miR-30d-3p, hsa-miR-30e-3p, hsa-miR-31-5p, hsa-miR-3127-5p, hsa-miR-33b-5p, hsa-miR-34b-3p, hsa-miR-410-3p, hsa-miR-424-5p, hsa-miR-4464,
hsa-miR-4748, hsa-miR-497-5p, hsa-miR-513b-3p, hsa-miR-548av-5p, hsa-miR-548b-3p, hsa-miR-548k, hsa-miR-548n, hsa-miR-6074, hsa-miR-620, hsa-miR-6505-5p, hsa-miR-651-3p, hsa-miR-6744-5p, hsa-miR-6838-5p, hsa-miR-6878-5p, hsa-miR-8054, hsa-miR-8068, hsa-miR-92a-3p

microRNA set: Chk1/Chk2(Cds1) mediated inactivation of Cyclin B:Cdk1 complex
